MAD2L1
Homo sapiens, miEAA, NPInter mature

microRNAs (2):
- hsa-miR-200c-3p
- hsa-miR-93-3p
